Organism: Mus musculus
Source: Alliance of Genome Resources curated wild-type expression
Aspect: anatomical structure
Further genes annotated only to more specific terms: 579

Genes expressed here (1):
- Pcolce2 (procollagen C-endopeptidase enhancer 2): (TS23, RNA in situ) PMID:12393877

Structure: girdle bone
Identifier: EMAPA:35379
Parent terms: is a bone; part of appendicular skeleton
Child terms with annotated genes: clavicle (406); scapula (288); ilium (10); pubis (4)
